positive regulation of B cell proliferation
Homo sapiens, Gene Ontology annotations

Any process that activates or increases the rate or extent of B cell proliferation.

Identifier: GO:0030890
Synonyms: positive regulation of B lymphocyte proliferation; positive regulation of B-cell proliferation; positive regulation of B-lymphocyte proliferation; up regulation of B cell proliferation; up-regulation of B cell proliferation; upregulation of B cell proliferation
Parent terms: is a regulation of B cell proliferation; is a positive regulation of lymphocyte proliferation; is a positive regulation of B cell activation
Regulates: positively regulates B cell proliferation
Aspect: biological process
Evidence codes: IBA biological aspect of ancestor; IDA direct assay; IEA electronic annotation; IMP mutant phenotype; ISS sequence or structural similarity; TAS traceable author statement

Genes annotated directly (24):
- PTPRC (protein tyrosine phosphatase receptor type C): involved in, IMP PMID:1793833
- CD74 (CD74 molecule): involved in, IMP PMID:12782713
- GPR183 (G protein-coupled receptor 183): involved in, IDA PMID:21673108; IBA; IEA
- VAV3 (vav guanine nucleotide exchange factor 3): involved in, IMP PMID:17875758
- TNFRSF13C (TNF receptor superfamily member 13C): involved in, IBA
- MIF (macrophage migration inhibitory factor): involved in, IDA PMID:12782713
- FCRL3 (Fc receptor like 3): involved in, IDA PMID:23857366
- IL21 (interleukin 21): acts upstream of or within, IDA PMID:17673207
- NCKAP1L (NCK associated protein 1 like): involved in, IMP PMID:17875758
- IRS2 (insulin receptor substrate 2): involved in, ISS; IEA
- TLR9 (toll like receptor 9): involved in, IDA PMID:23857366
- IL2 (interleukin 2): acts upstream of or within, IDA PMID:9184696
- CD38 (CD38 molecule): involved in, IMP PMID:17875758; IBA
- EPHB2 (EPH receptor B2): involved in, IMP PMID:24803541
- TFRC (transferrin receptor): involved in, IDA PMID:26642240
- SASH3 (SAM and SH3 domain containing 3): involved in, IBA
- BCL2 (BCL2 apoptosis regulator): involved in, IMP PMID:17875758
- TNFSF13B (TNF superfamily member 13b): involved in, TAS PMID:10359578; IMP PMID:17499850; IBA
- CD320 (CD320 molecule): involved in, IMP PMID:10727470
- NFATC2 (nuclear factor of activated T cells 2): involved in, IMP PMID:17875758
- CLCF1 (cardiotrophin like cytokine factor 1): involved in, ISS; IBA; IEA
- CD81 (CD81 molecule): involved in, IDA PMID:10400713
- TCF3 (transcription factor 3): involved in, IMP PMID:11509675
- TNFSF13 (TNF superfamily member 13): involved in, IBA

Genes annotated directly: involved in, ISS (6):
IL4, TNFRSF4, CHRNB2, MEF2C, TIRAP, IL7

Genes annotated directly: involved in, IEA (5):
BMI1, BTK, IL13, IL5, PRLR
